Steroid Biosynthesis(Mus musculus)
Mus musculus (genes given as human orthologs), Harmonizome dataset WikiPathways Pathways

Link: http://www.wikipathways.org/instance/WP55_r71743
Set type: pathway

Genes (9):
CYP17A1, F13B, HSD17B1, HSD17B2, HSD17B3, HSD17B4, HSD17B7, HSD3B1, HSD3B2
